# LHX3 (LIM homeobox 3)

Organism: Homo sapiens
Source: ChEA3 tissue library, innate immunity
Content: genes co-expressed with the factor in samples of this tissue

Co-expressed genes (300):
AP006288.1, OR4C16, RP11-767C4.1, VENTXP2, GU182351.11, RP11-219H23.2, CSH2, MTND4P31, RAB28P2, TPD52L3, RP4-663N10.2, GJA8, RP11-158I9.1, KIF2B, OR10C1, RP5-965K10.3, PAICSP7, SMR3B, MTCO3P20, AP002530.2, RP11-269M20.2, RP11-350E12.4, SLC16A14P1, RP3-388M5.8, SPACA1,
RP11-967K21.2, RPL17P19, RP11-60C6.3, OR5AS1, TRIM60P19, KRTAP10-6, RP11-79J24.1, OR2V2, RPEP2, RP11-56P9.10, MED28P8, RP5-937E21.1, E2F6P2, RP13-225O21.5, IGKV2-14, KLF18, SPATA31A6, RP11-689E3.2, VN1R5, OR2Q1P, RP11-114H7.2, ELOCP24, NATP, BECN1P2, OR8H3,
PRSS38, RPL7L1P8, AC007115.3, OR8B9P, RP11-1081L13.3, WDR95P, HMX3, RP11-215A19.2, MTCO2P1, WFDC10A, AC109344.1, PRAMEF13, FABP7P2, RAC1P6, NXNP1, LY6L, IGHVII-78-1, RP5-1121H13.1, OR8U3, DSTNP5, UBE2V1P12, OR7K1P, CBLIF, SUMO2P13, XTBD1P1,
FAM90A12, CTB-23I7.1, RP11-548K12.5, TEKTL1, TBC1D28, PRM2, DNAJC19P8, OR7E109P, RABEPKP1, RP11-715F3.1, FAM231C, AC003958.1, KRT41P, OR10P1, RP11-54D18.4, RP11-345F18.1, CRIPTOP4, TSPY4, TRIM77, KRT8P7, VN1R71P, RP11-90K18.1, RP11-322L17.1, RP11-622O11.5, RP11-358D17.1,
AC024162.2, OR4C1P, KRT3, GOLGA2P2Y, RBM22P1, SSX9P, RP11-335L23.2, TMPRSS11D, OR10Q1, CTD-2008P7.6, HMGB3P2, ARHGAP42P1, CLCA4, CEACAMP2, AC104058.1, TMPRSS11CP, RP11-216M21.9, C20orf173, SRRM1P2, POM121L10P, RP11-112J1.3, RP13-157F18.2, RP11-506B6.5, AC005014.5, ASS1P7,
EZHIP, PRR21, OR7E33P, RIT2, CDSN, SEPTIN14P1, GABRA4, RPL26P3, RP11-205A8.3, TAFA3, ACP3, NUDT4, KRT1, AC139712.2, KNOP1P5, RP11-33O4.2, MLXIPL, RBMXL3, CDH22, ALG1L8P, RBPMS2, TMEM95, CYP2A7, PGAM5P1, OR8H2,
AC027612.1, TMPRSS11A, RFLNB, NEUROG1, LAPTM4BP1, DOCK5, KLHL2P1, FABP5P14, VSTM5, PCDH1, FAM231A, FOXA2, OR1K1, GNRHR2, KRT16P3, PRR35, RP11-160H12.3, DLX3, MSLNL, CICP22, FCN3, RP11-68D16.2, VSTM2L, PRAM1, RAB28P4,
KRTAP10-12, MAP7, RP3-474G15.1, RP11-267N12.2, AC118758.1, TIPE3, RP11-255B23.1, RPL7P35, CRNN, RP11-735A19.2, CTD-2501O3.2, CWH43, CLDN8, ANKRD13B, KRT2, RP11-428P16.3, SLC22A20P, BNIP3P35, FAM177A1P1, RAF1P1, SECISBP2L, RP11-211N8.6, CEACAMP10, RP11-511I11.1, HMGN2P39,
CRABP2, C3orf85, CT55, RP11-144O23.22, AC138517.5, PGBP, KIAA1328, CRHR2, MLECP1, OR2D2, RP11-195C7.2, PMS2P10, SLC22A8, MTNR1A, PSAT1P2, OPN4, SPTB, MGST1, DNAJC5G, ZNF804A, UBE2V1P3, VIT, BANF1P1, LONRF2, STK38L,
CKS1BP3, CCDC88C, GOLGA6L17P, GRM4, KRT18P65, GSTA5, OR4D6, NDUFA5P4, TBC1D3K, TOPORSLP, SMARCE1P1, TAF1L, CTC-458A3.1, SDHCP1, MSMB, ANKS6, EP400, KRT74, ANKRD36B, USP9YP2, AC005559.3, OR5D2P, OR4A12P, FOXO6, GFOD1,
OR5M3, CCDC185, GU182343.7, CDY22P, OR2AH1P, RPL35AP18, ZNF877P, RP11-754I20.1, PRAMEF33, OR1D3P, TRIM60P15, OR4N1P, PER2, OR5D17P, RP11-745K9.2, RP11-481L19.3, PRAMEF10, RP11-1082I11.2, BMS1P1, AC012078.2, OR5M11, RPL7AP61, KRTAP1-4, RP11-486M3.2, TRIM77BP,
NOL8P1, RP11-11L12.2, RP11-674I16.1, CPNE6, WDR38, MTND3P24, MTCO3P19, RP11-1315F8.2, AC016907.2, USF1P1, C2orf69P4, TRIM51DP, MTCO2P21, BNIP3P34, MIPOL1, PLS1, RP11-512G4.1, OR51B3P, PIGCP2, OR51A1P, MTCO3P46, RP11-463J7.3, CLDN2, RP11-962G15.2, RP11-525E9.1
